microRNA set: oligosaccharyltransferase I complex (GO:0034998)
Species: Homo sapiens
Database: miEAA, GO Annotations indirect mature

microRNAs (3):
- hsa-miR-23a-3p
- hsa-miR-15b-5p
- hsa-miR-16-5p
